# autosomal recessive nonsyndromic deafness 119

Organism: Rattus norvegicus
Source: Rat Genome Database disease ontology annotations
Evidence codes: ISO sequence orthology

An autosomal recessive nonsyndromic deafness characterized by mild to profound sensorineural hearing loss that has material basis in compound heterozygous mutation in the AFG2B gene on chromosome 15q21.

Genes annotated directly (1):
- Afg2b (AAA ATPase AFG2B): ISO from OMIM; ISO from ClinVar PMID:25741868

Identifier: DOID:0070673
Synonyms: autosomal recessive deafness 119; DFNB119; HEARING LOSS, AUTOSOMAL RECESSIVE 119
Parent terms: is a autosomal recessive nonsyndromic deafness
